Transcription factor: ISL1 (ISL LIM homeobox 1)
Species: Homo sapiens
Database: UniBind robust binding sites
Method: ChIP-seq peaks with a well-placed motif match, within 1000 bases of a transcription start site; from most of the collection's experiments

Genes with a site, most supported first (334):
AC092265.1 RN7SL371P OSCP1 ELAVL4 C1orf185 ENSG00000260971 ENSG00000283445 ENSG00000237352 AL592431.2 AL592431.1 NFIA NFIA-AS2 ROR1-AS1 PDE4B USP33 FUBP1 PKN2-AS1 LINC02788 EXTL2 AC104506.1 AL160006.1 SLC6A17-AS1 CD53 VTCN1 ARNT
FCER1A DDR2 GORAB GORAB-AS1 MIR199A2 ENSG00000230630 LINC01657 RGS2-AS1 LINC01353 ENSG00000226843 LINC01717 RPL31P13 RN7SKP276 ENSG00000228044 LNCATV ZBTB18 AL590483.2 AL392083.1 AL513304.1 ENSG00000289882 ENSG00000289897 LINC00710 ENSG00000277563 ENSG00000237590 DRGX
MYPN ENSG00000278992 AC010163.1 AL133387.1 LDB1 LINC02620 AL136119.1 LINC02641 AL589787.2 C10orf90 LOC124900609 ENSG00000170688 AC013549.3 ENSG00000255207 PAMR1 WEE2P1 MIR4487 GLYATL2 AP001107.3 ENSG00000289560 P2RY6 ENSG00000256148 AP002768.1 ENSG00000288789 CEP57
RNU4-55P EXPH5 HTR3B LOC101928940 AP003174.1 ENSG00000255371 WNT5B AC007527.1 PLEKHA5 LINC02955 LIMA1 RNU6-1273P HOXC5 MIR615 CBX5 ENSG00000290896 DUSP6 LINC02391 PAFAH1B2P2 ACACB AC009803.2 AC083806.2 LINC00934 DIABLO LOC128125816
TNFRSF19 LINC00427 ENSG00000237879 NBEA ENSG00000271216 ENSG00000233672 ENSG00000229910 RNU6-67P TRAJ50 TRAJ51 TRAJ27 ENSG00000279656 ENSG00000289531 GNG2 AL355095.1 Y_RNA LINC02287 LINC02691 AC090510.4 AC051619.4 AC022467.1 AC018926.1 LINC01585 ENSG00000289066 LINC02348
ENSG00000259929 AC005632.3 FRG2GP ENSG00000279427 SLC6A2 PSME3IP1 ENSG00000261410 SNORD118 AC005695.2 RNU6-920P AC024614.2 ENSG00000263435 ENSG00000275613 NMT1 PLEKHM1 ENSG00000262879 AC018521.4 GIP TOM1L1 LOC101927389 MAP3K3 SMARCD2 ENSG00000228639 MXRA7 AC005837.4
LINC00868 P4HB CABLES1 TCF4 AC027097.2 AC105094.1 ZNF235 SAE1 GRWD1 FUZ MYT1L AC007463.1 ENSG00000289191 AC082651.4 AC009305.1 LINC02898 COX7A2L MEIS1-AS2 LOC101927661 LINC01829 EVA1A AC068616.1 HNMT AC096589.1 ACVR1
SLC25A12 AC010894.3 LOC105373757 AC068196.1 ENSG00000233766 PCGEM1 CMKLR2 ABCA12 TNS1 TMX4 ENSG00000229766 AL034550.1 RNA5SP484 ENSG00000237423 ENSG00000287886 ENSG00000228340 AJ009632.1 KCNJ6 ETS2 ENSG00000211676 AL008721.2 MIATNB Z95114.4 AL031593.1 SSUH2
RNA5SP123 RBMS3-AS2 KLHL25P1 CLASP2 MAP4 SNRPB2P1 ENSG00000241101 LINC00870 FILIP1L ENSG00000184220 RDUR LINC02044 LOC105374058 LINC01471 ENSG00000282975 ENSG00000214301 ENSG00000286396 TFDP2 VEPH1 LINC01192 LINC02023 ENSG00000235943 ENSG00000226779 AC125613.1 ENSG00000241098
EIF2B5 ENSG00000272721 AC107294.1 AC107294.3 ENSG00000280270 ENSG00000225742 PHOX2B PHOX2B-AS1 LINC00682 LOC100506444 LINC02271 AC108516.1 ENSG00000279013 RAPGEF2 ENSG00000289179 AC092673.1 LINC02509 ENSG00000250971 AC026719.1 ENSG00000278874 ENSG00000287581 AC026785.3 TAF11L2 AC010280.1 ENSG00000288883
LINC01331 AC108482.2 LUCAT1 Metazoa_SRP GLRX LIX1 AC113398.2 ZNF608 AC109464.2 AC109471.1 WSPAR AC026688.2 LOC124901122 LOC124900203 ENSG00000254192 LINC01484 ENSG00000250256 AL022396.1 ENSG00000234261 AL031767.2 KIAA0319 KIF6 AL365205.4 SCAT8 EYS
LOC124901508 ENSG00000235357 ENSG00000220831 AL138731.1 SCML4 Z95118.2 FYN LOC124901447 AL133538.1 GPER1 ENSG00000271526 MIR1302-6 HDAC9 IGF2BP3 DDC-AS1 SRRM3 MAGI2 MAGI2-AS3 LINC-PINT LOC101928782 TRIM24 SVOPL TRBV6-4 TRBV6-6 TRBV6-7
ENSG00000248538 PRSS51 RP1L1 DLC1 SLC18A1 STMN4 LOC101929470 AC131254.2 ENSG00000286693 AC124067.1 AC087623.3 CLVS1 SYBU MTCO1P47 HAS2-AS1 LINC02855 ENSG00000253438 LY6S-AS1 AL161443.1 ENSG00000288876 TJP2 MTND2P9 MTCO1P51 AL772337.2 LOC105376174
RNY4P18 RN7SKP125 ENG FAM163B DBH CCDC183 MID1 KCND1 FRMD7
